Gene set: 14585372-Table1
Species: Homo sapiens
Database: Harmonizome dataset GeneSigDB Published Gene Signatures
Study: PMID:14585372
Link: http://genesigdb.org/genesigdb/signaturedetail.jsp?signatureId=14585372-Table1
Set type: PubMedID
Association: gene-PubMedID associations by PubMedID of publication reporting gene signature
Measurement: association by data aggregation

Genes (35):
ANGPT1, AP2M1, AZU1, BCLAF1, BMI1, CCNI, CCT5, CRADD, ESD, ETS2, GADD45A, GAL, GMFB, GYS1, HBEGF, ITGB2, NNMT, NUP205, PCOLCE, PEA15, PLOD1, PSAP, PSMB7, PTGS1, RPS20,
SLC2A5, SLC6A8, SRSF3, STAB1, TCIRG1, TFF2, TGFB1, TRIB2, TWIST1, XIST
